Cell type: Inhibitory neuron, Undefined
Species: Mus musculus
Database: CellMarker 2.0
Cell Ontology: CL:0008029
Papers: Predictive modeling of single-cell DNA methylome data enhances integration with transcriptome data. Genome research 2020 (PMID 33219054)
Tissue: Undefined
Condition: normal

Marker genes (2):
- Erbb4 (erb-b2 receptor tyrosine kinase 4): experiment (PMID 33219054)
- Slc6a1 (solute carrier family 6 (neurotransmitter transporter, GABA), member 1): experiment (PMID 33219054)
